# Oligodendrocyte Precursor cell:Brain

Organism: Homo sapiens
Source: Enrichr library CellMarker Augmented 2021
Set type: marker genes of a cell type
Resource: http://biocc.hrbmu.edu.cn/CellMarker/

Genes (102):
PTPN5, CLASP2, CADM2, GABRB2, SYNPR, DCLK1, GPM6B, NFASC, NXPH1, GRIA4, GAP43, KCNIP1, VSTM2A, GRM5, KCNJ10, GRID2, NCAN, CDR1, GFAP, ZNF536, SLC1A2, CNTNAP5, MMD2, ROBO2, LHFPL3,
LRRTM2, OPCML, SCD5, PLP1, NPAS3, FAM135B, CLVS2, NTRK3, PCDH17, PCDH15, SLC6A1, MEGF11, MAPK10, ELAVL3, SLCO1C1, PDGFRA, KIF1B, RAB3C, NTRK2, TRPM3, CADM3, PMP2, KCNJ9, SCG3, ST8SIA3,
MAGI2, CSRNP3, LRRC4C, RUFY3, GRIA3, DLGAP1, JAM2, RFX4, ADCY8, SORCS1, RUNX1T1, ASTN1, GRIN2B, SCN1A, ADCY2, GRIA1, LRRTM3, PHYHIPL, FAT3, SCN2A, ANK2, ADGRL3, PPFIA2, PTPRD, CNTN2,
STMN4, GRIN2A, FABP7, RFTN2, NOVA1, STMN2, DLG2, TMEM132B, ATP1B2, AMER2, FAM181B, GRIA2, NRXN1, CADPS, CTNNA2, ADGRB3, AQP4, APC, ADCYAP1R1, CA10, PTPRZ1, PLPPR4, CSMD2, SLITRK2, LSAMP,
SEMA6D, TNR
